Organism: Homo sapiens
Source: Enrichr library Enrichr Submissions TF-Gene Coocurrence
Set type: genes that most often occur with a transcription factor in gene lists submitted by users
Resource: http://amp.pharm.mssm.edu/Enrichr

Genes (299):
ABCA1, ABLIM1, ABR, ACTB, ACTN4, ADD3, ADGRL2, AFF1, AFF3, AGAP1, AGO2, AHDC1, AHNAK, AKAP13, ANK1, ANK2, ANK3, ANKRD11, APP, ARID1A, ARID1B, ARID5B, ASAP1, ASH1L, ATP1A1,
ATP1B1, ATP2A2, ATP2B4, ATXN1, AURKB, AUTS2, BACH2, BAZ2A, BAZ2B, BCL6, BCL9L, BHLHE40, BMPR2, BPTF, BRD4, BTG1, BTG2, CADM1, CAMTA1, CD44, CDK6, CDKN1A, CELF2, CELSR1, CHD2,
CHD3, CHD6, CHD7, CHD9, CITED2, CLIC4, CLTC, CMIP, COLEC11, CREBBP, CRIM1, CTDSP2, CTNNB1, CUX1, DAB2IP, DDIT4, DDR2, DLC1, DNMT3A, DNPEP, DPYSL2, DST, DUSP1, DUSP6, DYNC1H1,
ECE1, EFNA2, EGR1, EIF4G3, EP300, EP400, EPAS1, EPRS1, ERBIN, ERRFI1, ETS1, FASN, FAT1, FGFR1, FKBP5, FLNB, FNDC3B, FOS, FOXN3, FOXO1, FOXO3, FOXP1, FRMD4A, FRYL, FYN,
GLUL, GNAS, GNB1, GPI, GSE1, GSK3B, GSN, GTF2I, HDAC4, HERC1, HHAT, HIPK2, HIVEP2, HIVEP3, HNRNPU, HOOK1, HOOK2, HSP90AA1, HSP90AB1, HSPA8, HUWE1, ID2, IGF1R, IGF2R, IQSEC1,
IRF2BP2, IRS2, ITM2C, ITPR1, ITPR2, JAK1, JARID2, JMJD1C, JUN, JUP, KAT6A, KAT6B, KDM5B, KDM6B, KIAA1217, KIF1B, KLF13, KLF6, KLF9, KLHL24, KMT2A, KMT2B, KMT2C, KMT2E, LAMC1,
LARP1, LMO7, LPIN1, LPP, LRIG1, LRP1, LRRFIP1, MACF1, MAGI1, MAML3, MAP1B, MAP4K4, MAST4, MBNL1, MED13L, MEF2C, MEF2D, MLF2, MRTFA, MSI2, MTSS1, MYCBP2, MYH9, MYO10, NAV1,
NAV2, NCOA2, NCOA3, NCOR1, NCOR2, NDRG1, NEDD4L, NF1, NFAT5, NFIA, NFIB, NFIC, NFIX, NIPBL, NOTCH1, NOTCH2, NR3C1, NRIP1, NRP1, NUMA1, PABPC1, PALLD, PARD3, PBX1, PDE4B,
PDE4D, PDE4DIP, PDPK1, PFKFB3, PHF21A, PICALM, PIGU, PIK3R1, PITRM1, PKM, PKN1, PLEC, PLPP3, POLR1G, POLR2A, PRDM2, PRG2, PRKCA, PRKCE, PRKCSH, PRNP, PRRC2B, PSAP, PTEN, PTK2,
PTP4A3, PTPRF, PUM1, PXDN, RAI1, RHOB, RORA, RPTOR, RREB1, RTN4, RUNX1, SASH1, SETBP1, SGK1, SH3PXD2A, SIK3, SIPA1L3, SLC38A2, SMAD3, SMARCA2, SMARCA4, SORBS2, SORL1, SORT1, SPEN,
SPRED2, SPTBN1, SQSTM1, SRCAP, SRRM2, ST3GAL1, STAT3, SVIL, SYNE1, SYNE2, TACC2, TANC2, TBL1XR1, TCF12, TCF4, TCF7L2, TEAD1, TGFBR2, TGFBR3, THBS1, TLE3, TNRC18, TNRC6B, TNS1, TNS3,
TRAF3, TRAK1, TRIO, TRRAP, TSC22D1, TXNIP, UBE4B, UBR4, UBR5, UTRN, VIM, VPS13D, WASF2, WDFY3, WNK1, YWHAZ, ZBTB16, ZBTB20, ZEB2, ZFHX3, ZFP36L1, ZFP36L2, ZMIZ1, ZMYND8

Set: RERE
